Organism: Homo sapiens
Source: DisGeNET, all sources
Class: Disease or Syndrome

Score 0.3 or more (30):
- INPP5E (inositol polyphosphate-5-phosphatase E)
- AHI1 (Abelson helper integration site 1)
- CPLANE1 (ciliogenesis and planar polarity effector complex subunit 1)
- TMEM67 (transmembrane protein 67)
- KIAA0586 (KIAA0586)
- MKS1 (MKS transition zone complex subunit 1)
- PIBF1 (progesterone immunomodulatory binding factor 1)
- TCTN1 (tectonic family member 1)
- TCTN2 (tectonic family member 2)
- CSPP1 (centrosome and spindle pole associated protein 1)
- CEP104 (centrosomal protein 104)
- ARMC9 (armadillo repeat containing 9)
- CEP41 (centrosomal protein 41)
- TMEM237 (transmembrane protein 237)
- HYLS1 (HYLS1 centriolar and ciliogenesis associated)
- ARL13B (ARF like GTPase 13B)
- RPGRIP1L (RPGRIP1 like)
- KIAA0753 (KIAA0753)
- KATNIP (katanin interacting protein)
- TMEM231 (transmembrane protein 231)
- TMEM216 (transmembrane protein 216)
- B9D2 (B9 domain containing 2)
- B9D1 (B9 domain containing 1)
- KIF7 (kinesin family member 7)
- ARL3 (ARF like GTPase 3)
- CEP120 (centrosomal protein 120)
- TCTN3 (tectonic family member 3)
- POC1B (POC1 centriolar protein B)
- FAM149B1 (family with sequence similarity 149 member B1)
- TMEM138 (transmembrane protein 138)

Score 0.1 to 0.3 (18):
ZIC1, CEP290, CC2D2A, OFD1, PDE6D, ITPR1, LPO, MEF2C, MVK, NPHP1, TFAP2A, IFT38, RCOR1, C2CD3, IFT172, ALX4, LRRCC1, RNU4ATAC

Score below 0.1, mostly text-mined (47):
- CELSR2 (cadherin EGF LAG seven-pass G-type receptor 2)
- WNT1 (Wnt family member 1)
- INVS (inversin)
- TMEM107 (transmembrane protein 107)
- NPHP4 (nephrocystin 4)
- ARL13A (ARF like GTPase 13A)
- ANPEP (alanyl aminopeptidase, membrane)
- ATF4 (activating transcription factor 4)
- CCND1 (cyclin D1)
- CSF2 (colony stimulating factor 2)
- TIMM8A (translocase of inner mitochondrial membrane 8A)
- DVL1 (dishevelled segment polarity protein 1)
- FGF8 (fibroblast growth factor 8)
- GYS2 (glycogen synthase 2)
- INPP5B (inositol polyphosphate-5-phosphatase B)
- JBS (Jacobsen syndrome)
- LAMC2 (laminin subunit gamma 2)
- RAC2 (Rac family small GTPase 2)
- RASA1 (RAS p21 protein activator 1)
- RASGRF1 (Ras protein specific guanine nucleotide releasing factor 1)
- SMO (smoothened, frizzled class receptor)
- SOS1 (SOS Ras/Rac guanine nucleotide exchange factor 1)
- TULP3 (TUB like protein 3)
- ZBTB35 (zinc finger and BTB domain containing 35)
- MKKS (MKKS centrosomal shuttling protein)
- MLRL (Myeloid leukemia-related gene (myeloid tumor suppressor))
- SYNJ1 (synaptojanin 1)
- SYNJ2 (synaptojanin 2)
- HAP1 (huntingtin associated protein 1)
- ADGRG1 (adhesion G protein-coupled receptor G1)
- RGS6 (regulator of G protein signaling 6)
- KAT5 (lysine acetyltransferase 5)
- ZNF423 (zinc finger protein 423)
- DMXL2 (Dmx like 2)
- NXPH1 (neurexophilin 1)
- CEND1 (cell cycle exit and neuronal differentiation 1)
- SUFU (SUFU negative regulator of hedgehog signaling)
- CHD7 (chromodomain helicase DNA binding protein 7)
- BARHL1 (BarH like homeobox 1)
- RPGRIP1 (RPGR interacting protein 1)
- METTL8 (methyltransferase 8, tRNA N3-cytidine)
- ITFG1 (integrin alpha FG-GAP repeat containing 1)
- PPP1R21 (protein phosphatase 1 regulatory subunit 21)
- LCA5 (lebercilin LCA5)
- TIPRL (TOR signaling pathway regulator)
- BPIFA4P (BPI fold containing family A member 4, pseudogene)
- LCA10

Disease: Familial aplasia of the vermis
UMLS: C0431399
